Organism: Bos taurus
Source: Gene Ontology annotations
Aspect: biological process
Evidence codes: IEA electronic annotation

Genes annotated directly (1):
- ARG2 (arginase 2): involved in, IEA

GO term: negative regulation of defense response to bacterium
Any process that stops, prevents or reduces the frequency, rate or extent of defense response to bacterium.
Identifier: GO:1900425
Synonyms: down regulation of defence response to bacteria; down regulation of defence response to bacterium; down regulation of defense response to bacteria; down regulation of defense response to bacterium; down-regulation of defence response to bacteria; down-regulation of defence response to bacterium
Parent terms: is a negative regulation of response to biotic stimulus; is a negative regulation of defense response; is a negative regulation of response to external stimulus; is a regulation of defense response to bacterium
Regulates: negatively regulates defense response to bacterium
